microRNA set: Bronchopulmonary Dysplasia
Species: Homo sapiens
Database: miEAA, HMDD precursor

microRNAs (20):
- hsa-mir-18a
- hsa-mir-431
- hsa-mir-206
- hsa-mir-92a-1
- hsa-mir-21
- hsa-mir-411
- hsa-mir-19b-1
- hsa-mir-29a
- hsa-mir-214
- hsa-mir-34a
- hsa-let-7f-5p
- hsa-mir-17
- hsa-mir-146b
- hsa-mir-382
- hsa-mir-150
- hsa-mir-20a
- hsa-mir-141
- hsa-mir-19a
- hsa-mir-130b
- hsa-mir-503
